positive regulation of mast cell activation by Fc-epsilon receptor signaling pathway
Mus musculus, Gene Ontology annotations

An Fc-epsilon receptor signaling pathway that results in the change in morphology and behavior of a mast cell resulting from exposure to a cytokine, chemokine, soluble factor, or to (at least in mammals) an antigen which the mast cell has specifically bound via IgE bound to Fc-epsilonRI receptors.

Identifier: GO:0038097
Synonyms: Fc epsilon RI-dependent mast cell activation; Fc epsilon RI-mediated mast cell activation; positive regulation of mast cell activation by Fc-epsilon receptor signalling pathway
Parent terms: is a Fc receptor mediated stimulatory signaling pathway; is a positive regulation of mast cell activation; is a Fc-epsilon receptor signaling pathway
Aspect: biological process
Evidence codes: IMP mutant phenotype

Genes annotated directly (1):
- Nr4a3 (nuclear receptor subfamily 4, group A, member 3): involved in, IMP PMID:24586680
